Organism: Homo sapiens
Source: Gene Ontology annotations
Aspect: cellular component
Evidence codes: IBA biological aspect of ancestor; IDA direct assay; IEA electronic annotation; ISS sequence or structural similarity

Genes annotated directly (7):
- LLGL1 (LLGL scribble cell polarity complex component 1): located in, ISS
- NECAB3 (N-terminal EF-hand calcium binding protein 3): is active in, IBA | located in, IDA PMID:10833507; IEA
- GOLT1A: located in, IDA PMID:10406798
- SMPD3 (sphingomyelin phosphodiesterase 3): located in, IEA
- XYLT1 (xylosyltransferase 1): located in, ISS
- GOLGA2 (golgin A2): is active in, IBA | part of, IDA PMID:17488291
- TMEM59 (transmembrane protein 59): located in, IDA PMID:20427278

Genes annotated directly: is active in, IBA (20):
GBF1, GOLGA6A, GOLGA6B, GOLGA6C, GOLGA6D, GOLGA8A, GOLGA8B, GOLGA8CP, GOLGA8DP, GOLGA8H, GOLGA8IP, GOLGA8J, GOLGA8K, GOLGA8M, GOLGA8N, GOLGA8O, GOLGA8Q, GOLGA8R, GOLGA8S, GOLGA8T

Further genes annotated to more specific terms (4):
- ATL1 (atlastin GTPase 1)
- NSG2 (neuronal vesicle trafficking associated 2)
- SLC30A5 (solute carrier family 30 member 5)
- SLC30A7 (solute carrier family 30 member 7)

GO term: Golgi cis cisterna
The Golgi cisterna closest to the endoplasmic reticulum; the first processing compartment through which proteins pass after export from the ER.
Identifier: GO:0000137
Synonyms: Golgi apparatus cis cisterna
Parent terms: is a Golgi cisterna
Child terms with annotated genes: Golgi cis cisterna membrane (4)
